positive regulation of cap-dependent translational initiation
Gallus gallus, Gene Ontology annotations

Any process that activates or increases the frequency, rate or extent of cap-dependent translational initiation.

Identifier: GO:1903676
Synonyms: up regulation of cap-dependent translational initiation; up-regulation of cap-dependent translational initiation; upregulation of cap-dependent translational initiation
Parent terms: is a regulation of cap-dependent translational initiation; is a positive regulation of cytoplasmic translational initiation
Regulates: positively regulates cap-dependent translational initiation
Aspect: biological process
Evidence codes: IEA electronic annotation

Genes annotated directly (2):
- PKP1 (plakophilin 1): involved in, IEA
- LOC101750560 (uncharacterized LOC101750560): involved in, IEA
